Single Umbilical Artery
Homo sapiens, Rat Genome Database disease ontology annotations

Congenital abnormality where one, instead of the usual two, UMBILICAL ARTERY connects the fetus to the placenta.

Identifier: DOID:9008557
Synonyms: Single Umbilical Arteries; Two Vessel Cord
Parent terms: is a Vascular Malformations
Evidence codes: IAGP association of genotype and phenotype

Genes annotated directly (22):
- SRCAP (Snf2 related CREBBP activator protein): IAGP from ClinVar PMID:23621943
- CUL9 (cullin 9): IAGP from ClinVar PMID:25741868
- NRAS (NRAS proto-oncogene, GTPase): IAGP from ClinVar PMID:23334668
- DDX3X (DEAD-box helicase 3 X-linked): IAGP from ClinVar PMID:22722829
- BMP2 (bone morphogenetic protein 2): IAGP from ClinVar
- CHD7 (chromodomain helicase DNA binding protein 7): IAGP from ClinVar PMID:16763960
- MPDZ (multiple PDZ domain crumbs cell polarity complex component): IAGP from ClinVar PMID:16199547; IAGP from ClinVar PMID:23240096
- BRCA1 (BRCA1 DNA repair associated): IAGP from ClinVar PMID:11102986
- MT-ND5 (mitochondrially encoded NADH dehydrogenase 5): IAGP from ClinVar PMID:18977334
- CNOT1 (CCR4-NOT transcription complex subunit 1): IAGP from ClinVar PMID:25741868
- DYRK1A (dual specificity tyrosine phosphorylation regulated kinase 1A): IAGP from ClinVar PMID:25741868
- CDC42 (cell division cycle 42): IAGP from ClinVar PMID:25741868
- PTPN11 (protein tyrosine phosphatase non-receptor type 11): IAGP from ClinVar PMID:11992261
- WNT4 (Wnt family member 4): IAGP from ClinVar
- CREBBP (CREB binding lysine acetyltransferase): IAGP from ClinVar PMID:25741868
- KMT2D (lysine methyltransferase 2D): IAGP from ClinVar; IAGP from ClinVar PMID:25741868
- TMEM67 (transmembrane protein 67): IAGP from ClinVar PMID:20232449
- TCF20 (transcription factor 20): IAGP from ClinVar PMID:25741868
- NOTCH2 (notch receptor 2): IAGP from ClinVar
- USP9X (ubiquitin specific peptidase 9 X-linked): IAGP from ClinVar PMID:25741868
- MYRF (myelin regulatory factor): IAGP from ClinVar PMID:25741868
- NOTCH1 (notch receptor 1): IAGP from ClinVar PMID:16025100; IAGP from ClinVar PMID:25741868
